negative regulation of cartilage development
Mus musculus, Gene Ontology annotations

Any process that decreases the rate, frequency, or extent of cartilage development, the process whose specific outcome is the progression of the cartilage over time, from its formation to the mature structure. Cartilage is a connective tissue dominated by extracellular matrix containing collagen type II and large amounts of proteoglycan, particularly chondroitin sulfate.

Identifier: GO:0061037
Parent terms: is a negative regulation of developmental process; is a negative regulation of multicellular organismal process; is a regulation of cartilage development
Regulates: negatively regulates cartilage development
Child terms with annotated genes: negative regulation of chondrocyte differentiation (25)
Aspect: biological process
Evidence codes: IDA direct assay; IEA electronic annotation; IGI genetic interaction; IMP mutant phenotype; ISO sequence orthology

Genes annotated directly (10):
- Ctsk (cathepsin K): acts upstream of or within, IMP PMID:19834056
- Frzb (frizzled-related protein): acts upstream of or within, IGI with Wnt5a PMID:18991062
- Idua (iduronidase, alpha-L): acts upstream of or within, IMP PMID:19834056
- Lep (leptin): involved in, ISO; IEA
- Nog (noggin): acts upstream of or within, IDA (negatively regulates cartilage development) PMID:10684250
- Rara (retinoic acid receptor, alpha): acts upstream of or within, IMP PMID:10684250 | involved in, IEA
- Rarb (retinoic acid receptor, beta): acts upstream of or within, IMP PMID:10684250 | involved in, IEA
- Rarg (retinoic acid receptor, gamma): acts upstream of or within, IMP PMID:10684250 | involved in, IEA
- Tgfb2 (transforming growth factor, beta 2): acts upstream of or within, IMP (occurs in mitral valve) PMID:21780244
- Wnt9a (WNT family member 9A): acts upstream of or within, IDA (negatively regulates cartilage development) PMID:19047045

Further genes annotated to more specific terms (22):
Adamts12, Adamts7, Bmp4, Ccn4, Chadl, Ctnnb1, Efemp1, Gdf5, Gli2, Grem1, Ltbp3, Mkx, Nkx3-2, Nr5a2, Pth, Pthlh, Ptpn11, Rflna, Rflnb, Snai2, Sox9, Tgfbr1
